# ovarian dysgenesis 6

Organism: Saccharomyces cerevisiae S288C
Source: Alliance of Genome Resources disease annotations
Evidence codes: IEA electronic annotation

A 46 XX gonadal dysgenesis that has material basis in homozygous mutation in the NUP107 gene on chromosome 12q15.

Associated genes (1):
- NUP84 (Nup84p): implicated via orthology, IEA based on NUP107 (Hsa), Nup107 (Dme)

Identifier: DOID:0080498
Synonyms: ODG6
Parent terms: is a autosomal recessive disease; is a 46 XX gonadal dysgenesis
